GO term: cysteine desulfurase activity
Species: Drosophila melanogaster
Database: Gene Ontology annotations
Description: Catalysis of the reaction: L-cysteine + [enzyme]-cysteine = L-alanine + [enzyme]-S-sulfanylcysteine.
Identifier: GO:0031071
Parent terms: is a sulfurtransferase activity
Aspect: molecular function
Evidence codes: IBA biological aspect of ancestor; IDA direct assay; IEA electronic annotation; ISS sequence or structural similarity

Genes annotated directly (1):
- Nfs1 (Nfs1 cysteine desulfurase): enables, IDA PMID:29491838; IEA; ISS; IBA
